threonyl-tRNA aminoacylation
Rattus norvegicus, Gene Ontology annotations

The process of coupling threonine to threonyl-tRNA, catalyzed by threonyl-tRNA synthetase. The threonyl-tRNA synthetase is a class-II synthetase. The activated amino acid is transferred to the 3'-OH group of a threonine-accetping tRNA.

Identifier: GO:0006435
Parent terms: is a tRNA aminoacylation for protein translation
Aspect: biological process
Evidence codes: IBA biological aspect of ancestor; IEA electronic annotation; ISO sequence orthology; ISS sequence or structural similarity

Genes annotated directly (3):
- Tars2 (threonyl-tRNA synthetase 2, mitochondrial): involved in, IEA; IBA
- Tars1 (threonyl-tRNA synthetase 1): involved in, IEA; ISS; IBA; ISO
- Tars3 (threonyl-tRNA synthetase 3): involved in, IEA; IBA; ISO
